# Seropositive Rheumatoid Arthritis

Organism: Homo sapiens
Source: Harmonizome dataset DisGeNET Gene-Disease Associations
Set type: disease
Association: gene-disease associations curated from genetic association studies
Measurement: genetic association by data aggregation from genome-wide association and other genetic association studies

Genes (30):
ATM, VIM, PTX3, HLA-DQA1, GSTT1, GP6, HLA-A, KRT20, FCGRT, FCRL3, GGT6, CCR5, HLA-DRB1, CRYGD, AGBL2, CFB, CREG1, TNF, CTLA4, RBM45, MICA, INSRR, PTPN22, HLA-DQB1, PRTN3,
TELO2, HMOX1, TNFSF13B, MS4A1, TNFSF11

Link: https://www.disgenet.org/browser/0/1/0/C0409651
